Organism: Homo sapiens
Source: ChEA3 tissue library, ovary
Content: genes co-expressed with the factor in samples of this tissue

Co-expressed genes (300):
ZNF623, ZNF252P, ZNF16, HBP1, PLCG2, YIPF4, ZNF506, KLHL24, SMAD2, ZNF7, XIAP, SFT2D2, SH3YL1, ZBTB44, PCMTD1, PHC3, PATJ, PCMTD2, BLOC1S6, SCAI, CREBRF, MTCO1P49, GSTK1, ZNF33A, TBL1XR1,
ARMC10, SUGT1, TIA1, STAG2, KIAA1328, AGO3, ZNF626, RASEF, ZNF148, MTND2P7, AL596220.1, ACTR3BP2, RIMBP3, MRPL42, ZNF322, NRSN1, TMEM106B, MFN1, SLC35A3, EXOC4, DIPK2A, TOR1AIP2, TNFSF10, PRKCI, RO60,
STEAP2, ESR1, ZBTB10, ZNF800, ZBTB41, ZNF251, OXR1, ZNF124, CLN5, PPP1R9A, KCTD12, IGHVII-30-43, AC093826.1, RPAP2, FBXO21, SLC25A40, SOD2, SKIL, FAABTP, MBOAT1, GATAD1, RASSF9, MTND2P33, NOPCHAP1, DOK5,
GBP4, RBBP4, PPP1CB, ZNF808, IRF2BP2, HLA-DRA, RNF152, KANSL1L, GPBP1L1, BMPR1A, ZNF529, ATP9B, MROH4P, ZNF268, MAGT1, AHR, GLRX5, FNIP1, OMA1, PABPC1P12, PCSK5, PDE12, ZNF91, HLA-DQA1, FAM228B,
ZNF518A, ZNF701, RSBN1L, PIAS2, CTD-2008O4.1, PPEF2, ZNF791, AOPEP, MTCO3P39, MIPOL1, DPY19L4, MTCYBP15, ZNF254, EPC1, C12orf76, NUPR1, FRMD4B, FRK, MORC3, ZYG11B, TC2N, PPM1A, STON1, ZNF681, KRIT1,
ZBTB25, AFTPH, AC007347.1, HLA-DRB1, MAB21L3, MTND2P20, NECTIN4-AS1, KIAA1217, UBN2, REST, THADA, ZSCAN30, ALG10B, THAP5, ZNF844, PLLP, CAPZA2, GOLM2, STON2, RICTOR, INO80D, MTND2P4, LPP, TRAPPC2, PEX13,
SACK1A, TMEM33, CREB1, RNF19A, AL132640.1, MOB1A, DENND11, ITGB8, ADAMTSL3, CREB3L4, CARF, AC090154.1, ZNF493, ASB3, DNAJC10, MSLN, ZNF525, CTD-2245F17.3, ZNF627, BIRC6, CDKL5, SP3, NNT, SLC5A3, ZNF708,
ZNF43, CEP68, KLRD1, MAL2, ZNF260, AC144838.2, RP11-361M4.1, ZNF543, SENP7, MAT2B, ANAPC16, PHIP, UBR2, OSBPL10, STK38L, KCND2, DCUN1D1, MTCO1P47, LY6E, MTND6P25, SDHAF4, NEFMP1, AC073657.1, NDUFB1, AL691477.1,
SLC30A6, MTND5P23, RHEX, MINDY2, MPV17L, ARPC5, RP11-953B20.2, PCNP, APOL4, ZNF737, PTK2, ZNF813, SUMF1, CFAP69, THUMPD1, ZNF26, HIPK3, ZFX, ATL2, EIF2AP4, DDX6, ZNF829, AC009091.1, KLK8, SLC33A1,
RP11-59E19.3, HOOK3, CYB5R5, ZNF585B, PPP4R3B, ZMYM6, OR6R1P, ZNF426, TMEM165, ZNF451, PEX1, ZNF644, ZNF562, ZNF680, RP11-814E24.1, PHF20L1, MYLK3, PNRC1, ACTR3C, WASL, EIF2AK2, RP11-1217F2.18, IL1RAP, FBXL5, NAALADL2,
DTX3L, PPP4R2, MED28, MTND6P2, ZFP36L2, TANK, AC009977.1, FGFR2, ADAMTS4, MYNN, TMEM50B, MTND5P17, TMEM67, OR51P1P, PEX26, RP11-25D10.2, FAM221A, NPR1, CCDC125, TBC1D8B, SKINT1L, VCPIP1, PPP1R26P3, ZKSCAN1, ABRAXAS1,
BTN3A1, AC073072.1, RP11-1E11.2, CFB, RP11-536P16.3, NAB1, RIMBP3C, N4BP2L1, LSM8, GPALPP1, ZBTB8A, PARP14, NCKAP1, RIF1, SPAST, EIF4E3, MTND6P15, TAF8, FEM1B, ACADSB, L2HGDH, CD46, APPL1, FAM8A1, ZNF440

Transcription factor: ZNF250 (zinc finger protein 250)
